# autosomal dominant Emery-Dreifuss muscular dystrophy 7

Organism: Mus musculus
Source: Alliance of Genome Resources disease annotations
Evidence codes: IEA electronic annotation

An Emery-Dreifuss muscular dystrophy that has material basis in an autosomal dominant mutation of the TMEM43 gene on chromosome 3p25.1.

Associated genes (1):
- Tmem43 (transmembrane protein 43): implicated via orthology, IEA based on TMEM43 (Hsa)

Identifier: DOID:0070252
Synonyms: EDMD7; Emery-Dreifuss muscular dystrophy 7, AD
Parent terms: is a autosomal dominant disease; is a Emery-Dreifuss muscular dystrophy
